Organism: Bos taurus
Source: Gene Ontology annotations
Aspect: molecular function
Evidence codes: IEA electronic annotation

Genes annotated directly (3):
- LOC618733 (transporter 2, ATP-binding cassette, sub-family B (MDR/TAP)-like): enables, IEA
- TAP1 (transporter 1, ATP binding cassette subfamily B member): enables, IEA
- TAP2 (transporter 2, ATP binding cassette subfamily B member): enables, IEA

Further genes annotated to more specific terms (2):
SLC15A4 ABCB9

GO term: peptide transmembrane transporter activity
Enables the transfer of a peptide from one side of a membrane to the other.
Identifier: GO:1904680
Parent terms: is a transmembrane transporter activity
Child terms with annotated genes: peptide:proton symporter activity (1); ABC-type peptide transporter activity (4)
